Transcription factor: ZNF79 (zinc finger protein 79)
Species: Homo sapiens
Database: ChEA3 tissue library, lung
Content: genes co-expressed with the factor in samples of this tissue

Co-expressed genes (300):
C2orf42 TOE1 HNRNPLL DDX20 ZNF324 NUP88 NPHP3-ACAD11 ZNF586 DCAF1 ZNF668 RNGTT KRABD2 PANK4 ZNF786 ADGRF3 TAF5 POLH LNP1 SLC4A7 RBM15 H4C16 DCP1B AF131216.1 WDR70 WRAP53
NOP2 UFSP1 TEX22 CCDC142 RP11-109L13.5 RP11-33B1.1 H4C3 AC004980.7 RP11-762I7.5 ZNF398 ZCCHC7 EXOC2 GLMN RBM14-RBM4 RPS6KB2 PAXX SNX32 KCTD13 PTCD3 RNF216 AC141586.5 AURKB RRP7BP ZNF852 BORCS5
RINT1 GPATCH3 VAX2 NOP58 RTEL1 ITFG2 TAF2 NCDN EXOSC3 CEP128 TIGD6 HNRNPC GPR19 DDX12P YJU2B CDCA3 TPI1P2 WDR4 RRP9 ZNF699 DAMA-236L13.20 FLAD1 RP11-475E11.9 ANGPTL6 RP11-302M6.4
ZNF800 DAP3 RNF34 RP11-474G23.1 CCDC137 POLR2B H2BC8 ZBTB17 RP1-34B20.21 SACK1D POLR1E ATXN7L2 PDSS1 TRMT10C CPNE1 CAMK4 AJM1 PRPF38B CALR3 ALKBH1 PRPF18 CTD-2139B15.1 PITX3 CTB-60B18.22 PHF20
PPAN RNF25 RP1-169K13.3 ZUP1 BOLA2P1 H2BC7 PRPF40A DNAAF2 TROAP E4F1 PSMD1 HENMT1 SPMAP2L ZNF627 BRAP CROCCP2 ST7L CTC-487M23.8 SLC35G6 PMS2P1 SHQ1 SRSF2 RP11-262H14.5 DHX37 ZGPAT
DHDDS TCHH RNF126 ZNF569 RP1-313L4.4 TGS1 USP39 MAD1L1 H2BC15 DDX27 CDCA2 ADCK5 ADA KIF4B MAP3K14 OR10AE3P DBF4 PCGF6 GAPDH AC006538.4 DOHH AL022578.1 GBX2 RCC1 FSIP1
TRPC4AP CTPS1 SLF1 SLC7A5P1 EVC2 VCP H2AC10P FAHD2A C2orf69 TRIM62 ACAD9 COX10 GABPB1 C12orf57 RP11-49P4.7 CHTF18 PHF5AP1 MECR LRPPRC H4C5 UQCC6 ZBED8L AC006486.9 RPL31P61 TOP3B
OR1F2P H2AC3P TBCC DDX31 RBM19 CCDC61 H2BC13 H2AC25 FANCA ZNF830 RNF123 RP5-862P8.3 EZH2 RRM2 TRMO PIBF1 STK4 MNAT1 SEMA4D PPP1CA NOC4L RFC5 CTB-14A14.2 RP11-348H3.2 ATRIP
RMND1 POLR3C RP11-184B22.2 RNF31 TRMT61B CXCR6 AC005307.3 MKRN2 HSPA14 CIP2A ANKRD39 TMEM102 RHEBL1 EDRF1 H4C8 TRIM37 ZNF775 BUB3 CNOT4 LARS2 FAM120B ZBTB35 CD2 TRAIP SNRNP40
PLEKHN1 EIPR1 HCG4P5 ARMH4 POLR3B C10orf55 PUS7 TIGAR PMS2P4 REEP4 MYBL1 RP11-77K12.1 C19orf81 AEN DDN NDOR1 DIPK1A MRPS30 PMS2 XXBAC-BPG246D15.9 CT62 FZR1 C10orf88 EXOSC9 HJURP
RAPGEF6 ABCC11 FANCG DRG2 HIGD2B ZBTB48 AC145212.1 ZNF142 GATA3 IGHMBP2 GARIN5A ZNF14 EIF4A1 MMP17 RP11-977G19.10 ISL2 KHDC4 DYNLT2 RHBDD3 DNAJC11 EXOSC10 PDCD11 FIP1L1 DVL2 CTC-512J12.6
ARHGEF39 ENOX2 SNRNP27 ZC3HC1 HELQ RP11-22B23.1 SRBD1 STAT4 RAD51AP1 KLF2P3 REXO4 FANCB SRSF10 RPA2 CRYBA1 FBF1 VPS33A AC243687.1 MYBBP1A PREP CAPZA1 MATN1 EMG1 EED TRBC2
